lupus erythematosus
Homo sapiens, Rat Genome Database disease ontology annotations

An autoimmune disease that is characterized by a constellation of findings that include elevated antibodies to nuclear antigens, antiphospholipids, low complement levels, ulcers, non-scarring alopecia, renal or neurologic damage, and low white blood cell and platelet counts, has symptom rashes, fatigue, arthritis, hair loss, seizures, and symptoms related to affected organs.

Identifier: DOID:8857
Synonyms: lupus
Parent terms: is a autoimmune disease of musculoskeletal system
Child terms with annotated genes: cutaneous lupus erythematosus (13); systemic lupus erythematosus (213)
Evidence codes: ISO sequence orthology

Genes annotated directly (1):
- CD1D (CD1d molecule): ameliorates, ISO PMID:14561706

Further genes annotated to more specific terms (218):
ACE, ACP5, ADAMTS13, ADIPOQ, AGER, AGTR2, ANXA1, ANXA3, APOA1, APOC3, ASPM, BANK1, BLK, BLTP3A, C1QA, C1QB, C1QC, C2, C3, C3AR1, C4A, C4B, C5AR1, CA1, CA2,
CARD11, CAST, CAT, CCL2, CCL3, CCL4, CCR1, CCR3, CCR5, CD226, CD4, CD40, CD40LG, CD46, CD80, CDKN1A, CENPA, CFB, CFH, CHAF1A, CHEK2, CIITA, CLEC16A, CLU, COL1A1,
CR2, CRP, CSF1, CSK, CTLA4, CX3CR1, CXCR2, CYBB, CYP1A1, DDX3X, DEF6, DNASE1, DNASE1L3, DNASE2, DNMT1, EGF, ELN, ENG, EP300, EPOR, ESR2, ETS1, F2, FAS, FCGR2A,
FCGR2B, FCGR3A, FCGR3B, GADD45A, GSTM1, HLA-DQA1, HLA-DQB1, HLA-DRB1, HSPA1A, HSPA1L, HSPD1, IFIH1, IFNG, IKZF1, IKZF3, IL10, IL12B, IL13, IL17A, IL18, IL1B, IL1RN, IL2, IL21, IL21R,
IL23R, IL4, IL5, IL6, INA, INPP5D, IRAK4, IRF5, IRF8, ITGAM, JAK1, JAK2, JAZF1, JUNB, KLKB1, LBR, LDLR, LPA, LYN, MAN2A1, MBL2, MEFV, MIMS2, MIR125A, MIR146A,
MIR196A2, MIR23B, MKI67, MMD, MMP1, MMP2, MMP9, MPO, MT-ATP6, MTA2, MTOR, MUC20, NAT2, NCF1, NOD2, NOS2, NR3C1, OGG1, OTUB1, P2RY12, PARP1, PCNX3, PDCD1, PGF, PHRF1,
PIK3CG, PLD4, POLB, PPARG, PPP2R2B, PRDM1, PRF1, PRL, PTGS2, PTPN22, PTPRC, PXK, RASGRP1, RASGRP3, RASSF5, RC3H1, RETN, RO60, RPL12, RPL14, RXRA, SAMHD1, SELL, SELP, SERPING1,
SFTPD, SH2B3, SIGLEC6, SLC11A1, SLC15A4, SNRNP70, SNRPC, SNRPD1, SNRPD2, SNRPD3, SNRPE, SOCS1, SOD2, STAT1, STAT4, STAT6, STING1, SYNGR1, TAB2, TAB3, TAP2, TCF7, TERT, TFPI, THBD,
TLR4, TLR5, TLR7, TLR9, TNF, TNFAIP3, TNFRSF11B, TNFRSF13B, TNFRSF1A, TNFRSF1B, TNFSF4, TNIP1, TRAF3IP2, TREX1, UNC93B1, VCAM1, VIM, YWHAB
